# Granulosa cells

Organism: Homo sapiens
Source: PanglaoDB
Organ: Reproductive
Germ layer: Mesoderm

Canonical markers (6):
- AMH (anti-Mullerian hormone)
- CYP19A1 (cytochrome P450 family 19 subfamily A member 1)
- FOXL2 (forkhead box L2)
- FSHR (follicle stimulating hormone receptor)
- INHA (inhibin subunit alpha)
- MCAM (melanoma cell adhesion molecule)

Other markers (10):
- ADAMTS1 (ADAM metallopeptidase with thrombospondin type 1 motif 1)
- BOK (BCL2 family apoptosis regulator BOK)
- FHL1 (four and a half LIM domains 1)
- GAPDH (glyceraldehyde-3-phosphate dehydrogenase)
- HJURP (Holliday junction recognition protein)
- HSD17B1 (hydroxysteroid 17-beta dehydrogenase 1)
- HSD3B1 (hydroxy-delta-5-steroid dehydrogenase, 3 beta- and steroid delta-isomerase 1)
- HTRA1 (HtrA serine peptidase 1)
- LOX (lysyl oxidase)
- TNNI3 (troponin I3, cardiac type)
